GO term: Golgi to plasma membrane protein transport
Species: Mus musculus
Database: Gene Ontology annotations
Description: The directed movement of proteins from the Golgi to the plasma membrane in transport vesicles that move from the trans-Golgi network to the plasma membrane. Golgi to plasma membrane transport precedes exocytosis.
Identifier: GO:0043001
Parent terms: is a Golgi to plasma membrane transport; is a protein transport; is a establishment of protein localization to plasma membrane; is a protein localization to plasma membrane
Aspect: biological process
Evidence codes: IBA biological aspect of ancestor; IDA direct assay; IEA electronic annotation; IGI genetic interaction; IMP mutant phenotype; ISO sequence orthology; ISS sequence or structural similarity

Genes annotated directly (21):
- Golph3 (golgi phosphoprotein 3): involved in, ISS; IBA; IEA; ISO
- Golph3l (golgi phosphoprotein 3-like): involved in, IBA
- Prepl (prolyl endopeptidase-like): involved in, IMP PMID:23321636; IBA
- Vamp5 (vesicle-associated membrane protein 5): acts upstream of or within, IMP PMID:20582536 | involved in, IBA
- Rab31 (RAB31, member RAS oncogene family): involved in, ISS; IBA; IEA; ISO
- Ank3 (ankyrin 3, epithelial): involved in, ISO
- Arfrp1 (ARF related protein 1): involved in, IBA; IEA; ISO
- Vamp3 (vesicle-associated membrane protein 3): acts upstream of or within, IMP PMID:20582536
- Kif13a (kinesin family member 13A): involved in, IDA PMID:11106728
- Bbs1 (Bardet-Biedl syndrome 1): acts upstream of or within, ISO PMID:19150989
- Macf1 (microtubule-actin crosslinking factor 1): involved in, ISS; ISO
- Blzf1 (basic leucine zipper nuclear factor 1): acts upstream of or within, ISO | involved in, IEA; IBA
- Nsf (N-ethylmaleimide sensitive fusion protein): involved in, IBA
- Phaf1 (phagosome assembly factor 1): involved in, IBA; ISO
- Rab34 (RAB34, member RAS oncogene family): involved in, IGI with UniProtKB:Q9BZG1 PMID:17881736; IBA; ISO
- Vamp4 (vesicle-associated membrane protein 4): acts upstream of or within, IMP PMID:20582536
- Rab10 (RAB10, member RAS oncogene family): involved in, ISS
- Vamp2 (vesicle-associated membrane protein 2): acts upstream of or within, IMP PMID:20582536
- Vamp7 (vesicle-associated membrane protein 7): acts upstream of or within, IMP PMID:20582536 | involved in, IBA
- Golga7 (golgin A7): involved in, ISS; IBA; IEA; ISO
- Sys1 (SYS1 Golgi-localized integral membrane protein homolog (S. cerevisiae)): involved in, IBA

Genes annotated directly: acts upstream of or within, ISO (5):
Akt1, Bbs2, Lpar1, Rab11a, Wdr44

Genes annotated directly: involved in, ISS; IEA; ISO (5):
- Gga2 (golgi associated, gamma adaptin ear containing, ARF binding protein 2)
- Golga4 (golgin A4)
- Rab26 (RAB26, member RAS oncogene family)
- Gga1 (golgi associated, gamma adaptin ear containing, ARF binding protein 1)
- Gga3 (golgi associated, gamma adaptin ear containing, ARF binding protein 3)

Genes annotated directly: involved in, IEA; ISO (5):
Amn, Krt18, Optn, Sptbn1, Rab11fip3
